# CAAX-protein geranylgeranyltransferase activity

Organism: Rattus norvegicus
Source: Gene Ontology annotations
Aspect: molecular function
Evidence codes: IBA biological aspect of ancestor; IDA direct assay; IEA electronic annotation; ISO sequence orthology; TAS traceable author statement

Catalysis of the reaction: geranylgeranyl diphosphate + protein-cysteine = S-geranylgeranyl-protein + diphosphate. This reaction is the formation of a thioether linkage between the C-1 atom of the geranylgeranyl group and a cysteine residue fourth from the C-terminus of the protein. The protein substrates have the C-terminal sequence CA1A2X, where the terminal residue, X, is preferably leucine and A2 should not be aromatic. Known substrates include most g-subunits of heterotrimeric G proteins and Ras-related GTPases such as members of the Ras and Rac/Rho families.

Genes annotated directly (2):
- Pggt1b (protein geranylgeranyltransferase type I subunit beta): contributes to, IDA PMID:8089111; IBA; ISO | enables, IDA PMID:14609943; TAS PMID:8106351; IEA
- Fnta (farnesyltransferase, CAAX box, subunit alpha): contributes to, IDA PMID:8089111; IBA; ISO | enables, IEA

Identifier: GO:0004662
Synonyms: geranylgeranyl-diphosphate:protein-cysteine geranyltransferase activity; geranylgeranyltransferase type I activity; GGTase-I activity; GGTaseI activity
Parent terms: is a protein geranylgeranyltransferase activity
